# ADP metabolic process

Organism: Mus musculus
Source: Gene Ontology annotations
Aspect: biological process
Evidence codes: IMP mutant phenotype

The chemical reactions and pathways involving ADP, adenosine 5'-diphosphate.

Genes annotated directly (2):
- Bad (BCL2-associated agonist of cell death): involved in, IMP PMID:18223655
- Ampd3 (adenosine monophosphate deaminase 3): acts upstream of or within, IMP PMID:23439682 | involved in, IMP PMID:23078545

Further genes annotated to more specific terms (66):
Adpgk, Ak1, Ak2, Ak3, Ak4, Aldoa, Aldoart2, Aldob, Aldoc, Bcl2l13, Bpgm, Col6a1, Eno1, Eno2, Eno3, Eno4, Enpp1, Entpd1, Ep300, Fabp1, Fkrp, Foxk1, Foxk2, Gale, Galk1,
Galt, Gapdh, Gapdhrt, Gapdhrt2, Gapdhs, Gck, Gpi1, Gpr87, Hk1, Hk2, Hk3, Hkdc1, Hspa12a, Khk, Lipa, Mfsd8, Mpi, Mttp, Nt5e, Nudt9, Pfkfb1, Pfkfb2, Pfkfb3, Pfkfb4, Pfkl,
Pfkm, Pfkp, Pgam1, Pgam2, Pgk1, Pgk2, Pklr, Pkm, Ran, Rasl2-9, Sirt6, Tkfc, Tpi1, Ucp2, Xpo4, Yap1

Identifier: GO:0046031
Synonyms: ADP metabolism
Parent terms: is a purine ribonucleotide metabolic process; is a purine ribonucleoside diphosphate metabolic process
Child terms with annotated genes: ADP biosynthetic process (4); ADP catabolic process (63)
